Organism: Homo sapiens
Source: Gene Ontology annotations
Aspect: cellular component
Evidence codes: IDA direct assay; IMP mutant phenotype

Genes annotated directly (2):
- COX15: is active in, IDA PMID:12474143
- COX10: part of, IMP PMID:12928484

Further genes annotated to more specific terms (35):
COX4I1, COX7B, UQCRC1, MT-CO1, UQCRQ, COX8C, UQCRFS1P1, UQCRFS1, COX7C, MT-CO3, COX6B1, COX7A2, UQCRH, COXFA4, COX7A2P2, MT-CO2, UQCR10, UQCRB, COX6A2, COX6A1, COX7A2L, CYC1, COX5A, COX8A, COX5B,
COX6B2, UQCRC2, COX7A1, COX7B2, UQCRHL, COX6C, UQCR11, BCS1L, COX4I2, MT-CYB

GO term: cytochrome complex
A protein complex in which at least one of the proteins is a cytochrome, i.e. a heme-containing protein involved in catalysis of redox reactions.
Identifier: GO:0070069
Parent terms: is a catalytic complex
Child terms with annotated genes: respiratory chain complex III (13); respiratory chain complex IV (22)
